bicellular tight junction assembly
Xenopus laevis, Gene Ontology annotations

The aggregation, arrangement and bonding together of a set of components to form a tight junction, an occluding cell-cell junction that is composed of a branching network of sealing strands that completely encircles the apical end of each cell in an epithelial sheet.

Identifier: GO:0070830
Synonyms: tight junction formation
Parent terms: is a tight junction assembly; part of apical junction assembly
Aspect: biological process
Evidence codes: IEA electronic annotation; ISS sequence or structural similarity

Genes annotated directly (2):
- slc39a9.L (solute carrier family 39 member 9 L homeolog): acts upstream of or within, ISS
- slc39a9.S (solute carrier family 39 member 9 S homeolog): acts upstream of or within, ISS

Genes annotated directly: acts upstream of or within, IEA (4):
ocel1.2.L, ocln.L, ocln.S, ocel1.2.S
